Organism: Drosophila melanogaster
Source: GTRD 18.06
Method: at least one ChIP-seq meta-cluster of the factor in the promoter, -1000 to +100 bp from the transcription start site

Bound genes (76):
- Ace (Acetylcholine esterase)
- Actbeta (Activin-beta)
- Apoltp (Apolipoprotein lipid transfer particle)
- aralar1 (aralar1)
- beta'COP (Coat Protein (coatomer) beta')
- bowl (brother of odd with entrails limited)
- CG10348 (uncharacterized protein)
- CG10433 (uncharacterized protein)
- CG11686 (uncharacterized protein)
- CG13912 (uncharacterized protein)
- CG14275 (uncharacterized protein)
- CG14968 (uncharacterized protein)
- CG15096 (uncharacterized protein)
- CG1628 (uncharacterized protein)
- CG17746 (uncharacterized protein)
- CG30472 (uncharacterized protein)
- CG32647 (uncharacterized protein)
- CG32700 (uncharacterized protein)
- CG3726 (uncharacterized protein)
- CG42445 (uncharacterized protein)
- CG42813 (uncharacterized protein)
- CG5541 (uncharacterized protein)
- CG5815 (uncharacterized protein)
- CG5973 (uncharacterized protein)
- CG9302 (uncharacterized protein)
- CG9945 (uncharacterized protein)
- cpo (couch potato)
- crol (crooked legs)
- cyc (cycle)
- Cyp6a16 (Cytochrome P450 6a16)
- dar1 (dendritic arbor reduction 1)
- Duox (Dual oxidase)
- eIF2Bbeta (eukaryotic translation initiation factor 2B subunit beta)
- Eip75B (Ecdysone-induced protein 75B)
- Exn (Ephexin)
- ftz-f1 (ftz transcription factor 1)
- fz4 (frizzled 4)
- gb (genderblind)
- Gli (Gliotactin)
- Gmap (Golgi microtubule-associated protein)
- Got2 (Glutamate oxaloacetate transaminase 2)
- GstE1 (Glutathione S transferase E1)
- GstE10 (Glutathione S transferase E10)
- Hil (Hillarin)
- HmgZ (HMG protein Z)
- Idh (Isocitrate dehydrogenase)
- InR (Insulin-like receptor)
- jdp (jdp)
- jp (junctophilin)
- lncRNA:CR31840 (long non-coding RNA:CR31840)
- lncRNA:CR43704 (long non-coding RNA:CR43704)
- lncRNA:CR45352 (long non-coding RNA:CR45352)
- lncRNA:CR45939 (long non-coding RNA:CR45939)
- mir-317 (mir-317 stem loop)
- Myd88 (Myd88)
- Np (Notopleural)
- Npc2a (Niemann-Pick type C-2a)
- org-1 (optomotor-blind-related-gene-1)
- Polr3F (RNA polymerase III subunit F)
- Proc-R (Proctolin receptor)
- PyK (Pyruvate kinase)
- qvr (quiver)
- Rap1 (Rap1 GTPase)
- Setd3 (SET domain containing 3)
- Shmt (Serine hydroxymethyl transferase)
- Shrm (Shroom)
- sp3 (spermathreecae)
- Stacl (Stac-like)
- Syn2 (Syntrophin-like 2)
- Tep3 (Thioester-containing protein 3)
- Toll-7 (Toll-7)
- tow (target of wingless)
- Ugalt (UDP-galactose transporter)
- Vha68-2 (Vacuolar H[+] ATPase 68 kDa subunit 2)
- zfh2 (Zn finger homeodomain 2)
- ZnT63C (Zinc transporter 63C)

Factor: kni (knirps)
